Organism: Escherichia coli K-12 MG1655
Source: iModulonDB, dataset precise278
Method: independent component analysis of an RNA expression compendium
Expression variance explained: 0.00%

Member genes:
- tauA (b0365): taurine ABC transporter periplasmic binding protein [Inorganic ion transport and metabolism]
- tauB (b0366): taurine ABC transporter ATP binding subunit [Inorganic ion transport and metabolism]
- tauC (b0367): taurine ABC transporter membrane subunit [Inorganic ion transport and metabolism]
- tauD (b0368): taurine dioxygenase [Secondary metabolites biosynthesis, transport, and catabolism]
- ssuC (b0934): aliphatic sulfonate ABC transporter membrane subunit [Inorganic ion transport and metabolism]
- ssuD (b0935): FMNH2-dependent alkanesulfonate monooxygenase [Energy production and conversion]
- ssuA (b0936): aliphatic sulfonate ABC transporter periplasmic binding protein [Inorganic ion transport and metabolism]
- ssuE (b0937): NADPH-dependent FMN reductase [Function unknown]
- sbp (b3917): sulfate/thiosulfate ABC transporter periplasmic binding protein Sbp [Inorganic ion transport and metabolism]
- iraD (b4326): anti-adaptor protein IraD, inhibitor of sigma(S) proteolysis [Function unknown]

iModulon: Cbl+CysB iModulon
Regulator: Cbl and CysB
Function: Aliphatic sulfonate utilization
Category: Miscellaneous Metabolism
Overlap with the known regulon: precision 80%, recall 89%
